Disease: congenital myopathy 25
Species: Xenopus laevis
Database: Alliance of Genome Resources disease annotations
Description: A congenital myopathy characterized by prominent facial, ocular, and bulbar features that has material basis in homozygous mutation in the JPH1 gene on chromosome 8q21.
Identifier: DOID:0061256
Synonyms: CMYO25
Parent terms: is a autosomal recessive disease; is a congenital myopathy
Evidence codes: IEA electronic annotation

Associated genes (2):
- jph1.L (junctophilin 1 L homeolog): implicated via orthology, IEA based on JPH1 (Hsa)
- jph1.S (junctophilin 1 S homeolog): implicated via orthology, IEA based on JPH1 (Hsa)
